# Myc (Myc proto-oncogene, bHLH transcription factor) (part 4 of 7)

Organism: Mus musculus
Source: UniBind robust binding sites
Method: ChIP-seq peaks with a well-placed motif match, within 1000 bases of a transcription start site; from most of the collection's experiments

Genes with a site, most supported first, continued:
Naaa, Antxr2, Gm42759, Gpat3, ENSMUSG00000087611, Myo1h, Srsf9, Gm13832, Prkab1, Taok3, Vps37b, ENSMUSG00000106261, Bud23, Dnajc30, Gnb2, Adap1, Zdhhc4, ENSMUSG00000089889, Peg10, Smim30, 1110019D14Rik, Mdfic, Gm4876, Wasl, Igf2bp3,
Hoxa5, Serbp1, Gcfc2, Mxd1, Gmcl1, Gm44036, Cnbp, ENSMUSG00000107798, Rab7, Tpra1, Mbd4, Ift122, Dcp1b, Aicda, Lpar5, Tspan9, Fam234b, Gm17216, Ccdc61, Sirt2, Nfkbib, Ech1, Alkbh6, Cep89, 1600014C10Rik,
Gm44645, Gm44851, Pde8a, Hdgfl3, ENSMUSG00000097749, Tsku, Ucp2, Zfp143, ENSMUSG00000073867, Mapk3, Hsd3b7, Uros, Bccip, Pwwp2b, Dusp8, Tssc4, Arhgef18, Zfp958, Ash2l, Dusp4, Tenm3, Gtpbp3, Adgrl1, Gm10644, Nacc1,
Gpt2, Itfg1, Phkb, Polr2c, Fanca, Rab4a, Gm26759, Zfp558, Fbxl12os, Gm48069, Mrpl4, Mir199a-1, Eepd1, Scaper, Gm7435, Sema7a, Cd276, ENSMUSG00000103486, Dis3l, Gm22145, Vps13c, Arpp19, Lrrc1, ENSMUSG00000099094, Fbxo9,
Dop1a, Pik3cb, Lamb2, Ccdc12, Zbtb33, Hmgb3, Haus7, Dusp9, Mecp2, Tbl1x, Tab3, ENSMUSG00000102766, Rab23, Trak2, Pikfyve, Ngef, Dusp28, Mterf4, Gm28535, Tmem177, Smg7, Ndufs2, Pex19, Fbxo28, Vash2,
Tatdn3, Nsl1, Traf5, Gm26879, Aig1, Stx7, Calhm5, Snx3, Adamts14, Herc4, Pias4, Mir1191b, Gm38560, Fgd6, Vezt, Gm49628, Atxn7l3b, ENSMUSG00000097185, Lemd3, Bloc1s1, Rnf185, 8430429K09Rik, Prorsd1, ENSMUSG00000085165, Asb3,
Gm12111, Adam19, Trim41, Gm26542, Arf1, Aloxe3, Pafah1b1, Myo18a, Supt6, Sdf2, Unc119, Rhot1, Vezf1, ENSMUSG00000081249, Stat5b, Rnd2, ENSMUSG00000065820, Lsm12, Fam171a2, C1ql1, Gm34418, Cbx8, Lpin1, Dld, Psma6,
Sos2, Plekhh1, Vti1b, Acot1, Snw1, Flrt2, Ubr7, Gm20604, Gon7, Gm28051, Gm16596, Gm26912, Mark3, Mrs2, Kif13a, Ogn, Fbxw17, Uimc1, Gm3325, 1810034E14Rik, Zfp874b, Foxd1, Depdc1b, ENSMUSG00000090358, Mocs2,
Atxn7, Il3ra, Gm48163, Arhgap22, Gm49032, Rnf31, Psme2, Cab39l, Setdb2, Dmtn, Sucla2, Mbnl2, Angpt1, ENSMUSG00000097805, Zhx1, Gm29394, Phf20l1, Sh3bp1, Gm49510, Samm50, Chkb, ENSMUSG00000079242, Gm44502, Slc4a8, ENSMUSG00000076258,
Klhl22, Septin5, Ece2, Igf2bp2, ENSMUSG00000022639, Crybg3, Nrip1, Usp25, Smim11, Map3k4, 4732491K20Rik, Lnpep, Paqr4, Nherf2, Brpf3, H2-D1, ENSMUSG00000093921, Pex6, Oard1, Sema6b, Fbxl17, ENSMUSG00000117335, Lpin2, Heatr5b, Gpatch11,
Prepl, Camkmt, Colec12, Mir1901, Zfp24, Rnf14, Ccdc112, Ap3s1, Atg12, Adrb2, Gm9949, Mppe1, Lrp5, Syt12, Brms1, LOC132660285, Yif1a, Dnajc4, Hectd2, Calhm2, ENSMUSG00000118369, Csf2ra, Dclre1c, Celf2, Mir7655,
Spopl, Abca2, Gm25541, Gm13421, Fibcd1, Aif1l, Naif1, Epc2, Stk39, Sp3, Ube2e3, Itgav, Zfp408, Harbi1, Atg13, G630016G05Rik, ENSMUSG00000086328, Rpap1, Snap23, Map1a, Pank2, Insm1, Psmf1, 1700003F12Rik, 5730471H19Rik,
Stau1, B4galt5, Nfatc2, Stx16, Ppp1r3d, Fam217b, Slc17a9, Arfgap1, Tpd52, Zfp704, Pde7a, Ect2, 1700125G22Rik, Lhfpl6, Gm42901, Smad9, Rsrc1, Efna4, ENSMUSG00000097004, Vps72, Sema6c, Agl, Tlcd4, ENSMUSG00000106455, Mir1956,
Ptger3, Cfap418, ENSMUSG00000106355, Rad54b, Triqk, Runx1t1, Faxc, Smim8, Glipr2, Ccdc180, Fktn, Gng10, Echdc2, Ppih, Smap2, Cap1, Dnali1, Spocd1, Col16a1, ENSMUSG00000085517, Dhdds, Ldlrap1, Ece1, Aldh4a1, Gm16008,
Rsbn1l, A630072M18Rik, Srpk2, Wfs1, ENSMUSG00000106205, Wdr19, Shroom3, Ptpn13, Tfip11, Sart3, Iscu, Alkbh2, Pxn, 1110006O24Rik, Hip1r, Epo, Tecpr1, Gm43267, Smurf1, Stard13, Phf14, ENSMUSG00000043340, Gm42547, 1700012C14Rik, Copg2,
ENSMUSG00000085321, Mkln1, Mkln1os, Ift56, Parp12, 4930599N23Rik, Mad2l1, St3gal5, Ggcx, Dusp11, 4930553P18Rik, Slc41a3, Nr2c2, Spsb2, Ccnd2, Sspn, Pthlh, Ccdc91, ENSMUSG00000072660, Dennd5b, Cnot3, Zfp524, Gm44973, Zfp551, Rtn2,
Nectin2, Xrcc1, Ccdc97, Coq8b, Spint2, Nfkbid, Cox6b1, Wtip, Lrp3, Gm33989, Rcn3, Gm45669, ENSMUSG00000003271, Akap13, Unc45a, Crtc3, Adamtsl3, Map6, Apbb1, Rnf141, ENSMUSG00000053358, Nsmce1, Zfp764l1, Zfp629, Gm10584,
Oat, Utf1, Gm32540, Erich1, ENSMUSG00000074461, Vdac3, Purg, Dctn6, Trmt9b, Neil3, Ints10, Tssk6, Pgpep1, Mrpl34, Man2b1, Edc4, Maf, Mir7687, Irf8, Trappc2l, Galns, Galnt2, ENSMUSG00000110498, Gm50491, Ccdc159,
Tmem205, Tmem218, Gm47231, Gm47232, Ift46, Mir34b, Mir34c, Rps27l, Rad54l2, 4930447F24Rik, Gm2415, Scn5a, Ulk4, ENSMUSG00000110863, Usp27x, Gm14379, Flicr, Gm37564, Slc6a8, Prkx, Prrg1, Msn, Rbbp7, Cops5, Terf1,
Plekhb2, Ankrd39, Ndufb3, Hycc2, Gm20257, Nrp2, Gpbar1, Stk11ip, Gm20753, Gli2, Slc41a1, Ptprv, Csrp1, Phlda3, ENSMUSG00000097113, Nek7, Cep350, ENSMUSG00000102833, Tor1aip1, Vamp4, Gm16565, Uck2, ENSMUSG00000102909, Atf6, Mpz,
Sdhc, 4930527J03Rik, Capn2, Plxna2, Mtrf1l, Lrp11, Nup43, Adgrg6, Map7, Fam229b, Fyn, Macroh2a2, Midn, Tcf3, Nedd1, Cradd, Cep290, Tmtc3, Ctdsp2, Rnf41, Rpl41, Osbp2, Sec61g, Ehbp1, Cct4,
Pnpt1, Gm8098, Erlec1, Spdl1, Ublcp1, Septin8, Wnt9a, Mir6406, Mpdu1, Mir1934, Brip1, Brip1os, ENSMUSG00000018378, Mmd, Ankrd40, Gm37179, Stard3, 1700003D09Rik, Kcnh4, Spata32, Tmem94, Rhbdf2, Nploc4, Rab40b, Adcy3,
Cenpo, Ptrhd1, Gm48076, Rdh14, Pdia6, Cox16, Angel1, Ism2, Dicer1, Ankrd9, Cep170b, Btbd6, ENSMUSG00000053499, ENSMUSG00000097806, Mplkip, Sugct, Vps41, Epdr1, H2bc22, H2ac22, ENSMUSG00000106281, Aldh5a1, ENSMUSG00000086448, Foxc1, Ranbp9,
Gm26651, Qng1, Golm1, ENSMUSG00000044081, Zfp65, Irx2, Ndufs6, Glrx, Poc5, Kdg4, Hmgcs1, Fhit, Arf4, ENSMUSG00000090861, Il17rd, Wnt5a, Atg14, Gm37194, Dhrs4, Ptk2b, 9930012K11Rik, Rb1, Ghr, Osmr, Golph3,
1810049J17Rik, Matn2, Has2os, Ccn4, Scrt1, Csnk1e, Ddx17, Mgat3, Fbln1, Gxylt1, Yaf2, Atg101, Tns2, Clec16a, Gm49607, Pigx, Cep19, Nrros, Hacd2, ENSMUSG00000116840, Spice1, Mir3081, Boc, Adamts5, Airn,
Hcfc1r1, Thoc6, Elob, Pkd1, Fam234a, Zfp414, Agpat1, Dxo, Whr1, Ptk7, Zfp119b, Fer, A930002H24Rik, Ttc27, Ltbp1, Prkd3, Gm6225, Gm49970, Ino80c, Epb41l4a, Pkd2l2, Kdm3b, Hdac3, Tnfaip8, ENSMUSG00000097324,
Fbxo38, Spink10, Spire1, Ankrd13d, Mus81, Capn1, Prune2, Dock8, Vldlr, Ermp1, Bloc1s2, Poll, Dpcd, Gbf1, Vim, Stam, Stamos, Abi1, Psd4, Rxra, Ralgds, ENSMUSG00000050592, Strbp, Cytip, Cd302,
Atp5mc3, Agps, Ccdc141, Fbxo3, 4931422A03Rik, Prrg4, Zfp770, Fsip1, Oip5os1, Fbn1, ENSMUSG00000053615, Itch, Sack1d, Lpin3, Chd6, Gm45447, Prex1, ENSMUSG00000048106, Pik3ca, ENSMUSG00000103620, 1110032F04Rik, Gm17641, Tmem144, Kirrel1, Crabp2,
S100a11, ENSMUSG00000097299, ENSMUSG00000097539, Tbx15, Ptpn22, Gm24223, Cfap276, Aimp1, Tbck, Gm567, Ccn1, ENSMUSG00000097183, Ints8, Cibar1, Ripk2, Parail, Map3k7, Tpm2, Smc2, Smc2os, Svep1, Susd1, Hdhd3, Elavl2, Cpt2,
Cdkn2c, 1700086P04Rik, Fabp3, ENSMUSG00000073752, Rsrp1, Id3, Micos10, Akr7a5, Slc66a1, Gm42346, ENSMUSG00000090057, Prdm16, Nicol1, Zfyve28, Cfap99, Sorcs2, Fam184b, 9630001P10Rik, Pi4k2b, Pgm2, ENSMUSG00000106978, Limch1, Fip1l1, Rufy3, Gfi1,
Gm15446, Unc119b, Coq5, Vsig10, ENSMUSG00000072688, Drc10, Tpcn1, Orai1, ENSMUSG00000106555, 4932422M17Rik, Sbno1, ENSMUSG00000099144, Stx1a, Trappc14, Micall2, Zkscan14, Sdhaf3, Gm26774, Chchd3, Creb3l2, Slc37a3, Spmip4, Antxr1, Gm44414, Rab43,
Lrp6, Dusp16, Gm45069, Zfp128, Mzf1, Hif3a, Tomm40, Zfp61, Erf, Lipe, 4732471J01Rik, Zfp974, Vrk3, Fuz, Trpm4, Gm27252, Arpin, Ctsc, ENSMUSG00000073985, Coq7, Rexo5, Eri2, Mosmo, ENSMUSG00000097343, Mettl9,
Gm10575, ENSMUSG00000109958, Dhcr7, Gm37844, Isyna1, Kcnn1, Rasd2, Misp3, Mir1199, Zswim4, Bbs2, Tradd, Fbxl8, Hsf4, Psmb10, ENSMUSG00000054069, A330074K22Rik, Banp, Gm27011, Trim67, Pigyl, Vps26b, Jam3, Phldb1, Zw10,
ENSMUSG00000105991, Sdhd, Timm8b, Arhgap20, Rab39a, Sin3a, Uaca, Igdcc4, Bnip2, Gm28731, 4930509E16Rik, Tpbg, Dbr1, Gm42470, Azi2, Ppp1r3f, Pim2, Cask, Gm14636, Dock11, Steep1, Rbmx2, Firre, Atp11c, Eda2r,
Cldn34c1, ENSMUSG00000109128, Ctps2, Fancb, Mospd2, Map4k4, Clk1, Stradb, Fzd7, Gm36970, Twist2, Gm29100, Rnpepl1, 5033417F24Rik, Pfkfb2, Gm29427, Mapkapk2, Tmcc2, Btg2, Ccdc181, Nek2, Gm38037, Gm10516, Gm37055, Sash1,
ENSMUSG00000111888, Nhsl1, Mtfr2, Myb, Arhgap18, Calhm6, Hace1, Asf1a, Tspan15, Ddt, Mmp11, 2310011J03Rik, Oaz1, Gm4924, Thap2, Zfc3h1, Lrig3, B4galnt1, Aebp1, B3gnt2, Irgm2, Igtp, Sh3bp5l, Sack1g, Trim16,
Ctc1, Tnfsfm13, Tnfsf12, ENSMUSG00000064856, Lhx1, Znhit3, Cox11, Stxbp4, Mlx, Rdm1, Tmem101, Kcnh6, Helz, ENSMUSG00000059706, Cog1, Cbx4, Actg1, 0610009L18Rik, Rac3, Dcxr, Egln3, Cfl2, ENSMUSG00000113209, Brms1l, Pole2,
Gm47545, Zfp36l1, Abcd4, Acyp1, Ttc8, Mir203, Tmem179, Lyst, Elmo1, ENSMUSG00000104750, Foxf2, ENSMUSG00000098266, Tfap2a, Gcnt2, Nedd9, Phf2, ENSMUSG00000086889, Card19, Zfp748, 9430065F17Rik, Zfp273, Tppp, Gm15912, Nr2f1os, Lhfpl2,
Map3k1, Slc38a9, Paip1, Pxk, Rps24, Jph4, Carmil3, Itm2b, Klf12, Commd6, Tgds, Selenop, Zfr, Sdc2, Sybu, Efr3a, Gm36738, H1f0, Gm49544, Nptxr, Srebf2, ENSMUSG00000089680, Brd1, Trabd, 1810021B22Rik,
Kif21a, Gpd1, Acvr1b, Calcoco1, Coro7, Mpv17l, Nde1, Snai2, Acap2, Ubxn7, Heg1, Cpox, Hspa13, App, Rwdd2b, ENSMUSG00000116838, Arid1b, ENSMUSG00000116851, Snord60, Antkmt, Metrn, Rab40c, Rab11fip3, Gm49773, ENSMUSG00000002250,
Gm49864, Trp53cor1, C2, Ppp2r5d, Rftn1, Dazl, Chaf1a, Fem1a, Mtcl1, Gm49937, Gemin6, Ppp1r21, Bambi, Kif5b, ENSMUSG00000117519, Greb1l, Fhod3, ENSMUSG00000054745, Ube2d2a, Cxxc5, Trim36, ENSMUSG00000103616, Csnk1a1, Mir145a, Mrpl21,
Pold4, Grk2, Ovol1, ENSMUSG00000117861, Plcb3, Zfp91, Gm44505, Pabir1, Acta2, Pik3ap1, Cwf19l1, Fbxl15, Stn1, Shtn1, Gm13261, Zer1, Ttc16, Ptrh1, Stom, Ly75, Gpr155, ENSMUSG00000087176, Accs, Traf6, Ccdc34,
Inafm2, Fgf7, Morrbid, Jag1, Slc24a3, Ergic3, Mocs3, Dpm1, ENSMUSG00000093752, Cables2, Gmeb2, Ca2, ENSMUSG00000070522, Dnajc19, Gm30074, Gm20402, Dclk1, Fdps, Mir92b, Adam15, Gm55835, Crtc2, Ttf2, Igsf3, 2010016I18Rik,
Psrc1, Gm12522, Wdr47, Tifa, Pitx2, Kyat3, Miga1, Bpnt2, ENSMUSG00000085027, Nkain3, Ufl1, Casp8ap2, Rragd, B4galt1, Atp8b5, Mpdz, Patj, Elavl4, ENSMUSG00000028700, Akr1a1, Dph2, Zc3h12a, Clspn, Gjb3, Pum1,
Pnrc2, Rap1gap, Mul1, Rere, Zbtb48, Tnfrsf4, Gnai1, Slc35f6, Mir5625, Mpv17, Gm43184, Sgcb, Gm43799, Usp46, Cracd, ENSMUSG00000103529, Stbd1, Gm43817, ENSMUSG00000090030, Gm43592, Gm15751, Chchd2, 6330418K02Rik, A430033K04Rik, Pdgfa,
Ttyh3, Bri3, Tnpo3, Gm15050, Gm29430, Hoxa4, Hoxa7, Abtb1, Gm15612, Fbln2, Mrps25, Mkrn2, H1f8, Cxcl12, C1ra, Dera, Ldhb, C2cd5, Gm15499, Gm44086, Ssc5d, Zfp784, Zfp580, Clptm1, Lncob1,
Pafah1b3, Rhpn2, Irf3, Fgf21, Isg20, Hddc3, Zfp592, Gm44899, Stard5, Gm16638, Tmem9b, 4930431P19Rik, Usp47, Tead1, Lcmt1, Nfatc2ip, Gm45141, Cln3, Zfp747l1, Sec23ip, Gm44672, Adam12, Ifitm3, Snora52, Tnfrsf23,
Nek3, Rnf122, Msmo1, Zfp963, Hapln4, Klhl26, Mvb12a, Pkn1, Neto2, Mir8109, Cyld, Amfr, Pllp, Pskh1, Wdr59, Foxf1, Zfp469, Cyba, Tubb3, Egln1, Endod1, Zfp560, ENSMUSG00000110910, Acp5, Ncapd3,
Dcps, Ncam1, Nrg4, Tmem266, Ptpn9, Kbtbd13, Col12a1, Tent5a, Spsb4, Pfkfb4, Gm38004, Fbxl2, Trim71, Ctdspl, Fyco1, Pqbp1, Timm17b, Slc25a43, Slco5a1, Ptpn18, ENSMUSG00000100280, Cnot11, AI597479, Kctd18, Mgat5,
Pla2g4a, Npl, 2810442N19Rik, Sccpdh, Gpatch2, Nenf, Txlnb, ENSMUSG00000080486, Enpp1, Slc60a2a, Slc16a10, Dcbld1, ENSMUSG00000055958, Fam13c, Pcnt, Btbd2, ENSMUSG00000053603, Gm10778, Zfp873, 1700028I16Rik, Washc3, Wif1, Os9, Myl6b, Pym1,
Zmat5, Uqcr10, Vps54, Bcl11a, Ccng1, Anxa6, Stx8, Cfap52, Ube2g1, Mir22hg, Liat1, Nsrp1, Mir423, Flot2, Wsb1, Smg8, Mrpl27, Eme1, Fbxo47, Gm11630, Jup, Rprml, Rgs9, Sox9, Recql5,
Sap30bp, Mrpl38, Slc16a3, Gm19196, Sox11, Ccdc71l, Pax9, Trappc6b, ENSMUSG00000087700, Gm47766, Dcaf5, Exd2, ENSMUSG00000113776, ENSMUSG00000097081, Akt1, Hecw1, Mir1983, Ripor2, Tubb2b, 5033430I15Rik, Tpmt, Kdm1b, Pcbd2, Zfp458, Zfp874a,
Gm38307, ENSMUSG00000093587, Lysmd3, Fam169a, Smn1, Plau, Zcchc24, Hacl1, Btd, Gm49387, Tinf2, Gm49067, Kif13b, Esco2, Lrrc63, Lcp1, Zc3h13, ENSMUSG00000115548, Sema5a, Snhg18, Rad21, Ccn3, Slc45a4, Catsperq, Enthd1,
Troap, Gm34284, Smagp, Pfdn5, Zfp597, Mir193b, Scarf2, Gm49601, Cep97, Gm49704, Tagap1, Gm5165, Zfp946, ENSMUSG00000098164, Atp6v0c, Igfals, Fbxl16, Jmjd8, ENSMUSG00000097714, ENSMUSG00000117007, Prrc2a, Gm17705, Mir6973a, Cul7, Frs3,
Gm21981, Twsg1, Lclat1, Gm37555, Gm49985, Pkdcc, Dync2li1, Gm49969, Snora74a, ENSMUSG00000100320, Zmat2, Ndfip1, Mcc, A930012L18Rik, Fbn2, Gm26972, Tshz1, Zfp407, Cdk2ap2, Kat5, Frmd8, Stx5a, Tex54, Tmem223, Dagla,
2210404E10Rik, Lpxn, Gcnt1, Glis3, Sema4g, Ina, Tcf7l2, 4930449E18Rik, Prlhr, Zfp950, ENSMUSG00000087355, Phpt1, Ajm1, Dennd1a, ENSMUSG00000108210, Psmb7, Zeb2, Chn1, Osbpl6, Gm13778, ENSMUSG00000087018, Ndufaf1, Kcnip3, Mrps26, 4930473A02Rik,
Polr3f, Dzank1, Zfp217, Zfp971, Il7, Gm16685, Pag1, Plrg1, Glt28d2, Gm37240, ENSMUSG00000106508, Dclk2, Arhgef11, ENSMUSG00000093230, Rusc1, Gm15417, Gatad2b, ENSMUSG00000105350, Mrpl9, Oaz3, Psmd4, H2ac19, ENSMUSG00000106587, Slc22a15, Taf13,
Vcam1, Gm43109, Slc39a8, Gbp3, Rmdn1, Bach2, Nans, Lpar1, Bspry, Pde4b, Prkaa2, Osbpl9, Gm24045, Tesk2, Hivep3, ENSMUSG00000087307, Gm12915, Azin2, Gmeb1, Snora73b, Nr0b2, Cnksr1, Lypla2, Atp13a2, 2510039O18Rik,
Ttc34, Prkcz, Slc35e2, Vwa1, AW011738, Steap1, Tmem243, Sema3e, ENSMUSG00000085352, Chpf2, Smarcd3, ENSMUSG00000077696, Pgcka1, Kit, Arhgap24, Aff1, Trpv4, Git2, Rab35, Hrk, Rasal1, Rnf34, Gm43661, Gm42838, Mmp17,
Gtf2ird1, Gm42882, Wbscr25, Rasa4, Cnpy4, Taf6, Mblac1, Ints1, Amz1, Trrap, Gm15409, ENSMUSG00000108207, Casd1, Cped1, Zfp282, Gsdme, Mturn, Gm28402, 0610030E20Rik, Gm45051, Vamp8, Capg, Mob1a, Anxa4, Gm20696,
Eif4e3, Srgap3, Gm44081, Creld1, Gm43912, Pparg, Bms1, Lrtm2, Wnt5b, Atn1, Gm45234, Eno2, 9330179D12Rik, Eps8, Rassf8, Fiz1, Zfp773, ENSMUSG00000109594, Zfp574, Prx, ENSMUSG00000087371, Zfp939, ENSMUSG00000046372, Shank1, Cpt1c,
Kash5, Tead2, Nucb1, ENSMUSG00000109602, Atp10a, 1810008I18Rik, Lrrk1, Arhgef17, Clpb, ENSMUSG00000085945, Rgs10, Htra1, Mob2, Syt8, Tnnt3, Rab20, ENSMUSG00000096957, Arhgef10, Klhl2, Crlf1, Prmt9, Chd9, ENSMUSG00000046413, Gm15889, Il34,
ENSMUSG00000085068, St3gal2, Hsbp1, Mlycd, Gm10717, Dock6, Tirap, Gramd1b, Gm48742, Kmt2a, ENSMUSG00000110773, ENSMUSG00000095892, Aph1b, Fam81a, Ccnb2, Mns1, Gm5366, Paqr9, Slc25a20, Pdcd6ip, Osbpl10, Slc25a38, Gm26797, Ebp, Xk,
Fmr1, ENSMUSG00000098736, Gdi1, Zfx, Spin4, Phka1, Brwd3, 2810403D21Rik, Cenpi, Gla, Hnrnph2, Gprasp1, Armcx5, Fgd1, Gpm6b, Gm1720, Eloc, ENSMUSG00000102650, Ccdc150, Ino80d, Ino80dos, Rpe, Prkag3, Glb1l, Stk16,
Rhbdd1, Itm2c, Ptma, Gm29101, Gpc1, Dtymk, St8sia4, Dsel, ENSMUSG00000101386, Ralgps2, ENSMUSG00000101905, Atf3, Gm15867, ENSMUSG00000019865, Vta1, Akap7, 4933404K13Rik, Pald1, Dnajc12, Lrrc75b, Gm48495, BC024063, Fhl4, Tmem263, Mir7688,
Gm48435, Ankrd52, ENSMUSG00000088393, Ikzf4, Rab5b, Wdpcp, Mdh1, Mtif2, Gm12092, Ccnjl, Irgm1, Cnot6, Sqstm1, Zfp354a, Ppp2ca, ENSMUSG00000093006, Tcf7, Aff4, Shroom1, Gm74490, Lyrm7, Sap30l, 2010001A14Rik, Zfp287, ENSMUSG00000085532,
2810408A11Rik, Neurl4, Hic1, Mir3971, Ankrd13b, Abhd15, Slfn3, Gdpd1, Gm11479, Snx11, Cdk12, Arl4d, Tmub2, Dcaf7, Limd2, ENSMUSG00000075480, Rnf213, ENSMUSG00000097580, Gm48558, Taf1b, Mboat2, 2900060N12Rik, Pnpla8, Gm47096, Baz1a,
Slc25a21, Gm22973, Fancm, Gm47870, Snapc1, Syne2, Rad51b, Pcnx1, Gm47863, Eml5, Nrde2, Hhipl1, Gm266, Klc1, Kif26a, Adss1, ENSMUSG00000113830, ENSMUSG00000097476, Rala, ENSMUSG00000113528, Gm11292, Gm29458, Elovl2, Hivep1, Diras2,
Rgs14, ENSMUSG00000096212, ENSMUSG00000113626, ENSMUSG00000076246, Zfp935, Prxl2c, Gm28557, Ppwd1, Cenpk, Gm15287, ENSMUSG00000088814, Ube2e2, Ecd, Fam149b, ENSMUSG00000104183, Fermt2, Cdkn3, Mir378c, Ngdn, Zdhhc20, ENSMUSG00000101797, Neil2, Sorbs3, Lmo7, Ank,
ENSMUSG00000115249, Rspo2, Tyw2, ENSMUSG00000098308, Tst, Shisa8, Septin3, Ppara, Pkdrej, Ddn, ENSMUSG00000097414, ENSMUSG00000116311, Cela1, Soat2, Ciita, Ube2l3, Ccdc74a, ENSMUSG00000087556, Parp9, Polq, Gtpbp8, Ccdc80, Nectin3, Bach1, Ripk4,
Tmem181a, Prkn, Pacrg, Agpat4, Phf10, Tedc2, Tead3, ENSMUSG00000066170, Abcg1, F630040K05Rik, Dpp9, Micos13, Efna5, ENSMUSG00000117069, Galm, ENSMUSG00000117431, Pigf, Cript, Ankrd29, Sra1, Rbm27, Gm4013, Ythdc2, Zbtb7c, Mbp,
Ighmbp2, ENSMUSG00000117718, A930001C03Rik, Gm37376, Mir6991, Lrrn4cl, Cemip2, Prkg1, Fas, Ffar4, Ndufb8, Neurl1a, Gsto2, Fam171a1, Prpf18, Upf2, Proser2, Surf6, Slc27a4, Tor1a, Gm13448, Ptgs1, Kif5c, ENSMUSG00000085357, Tank,
Rbm45, Arhgap11a, Srp14, Ccdc32, Gm14137, Chp1, Exd1, Gatm, Gabpb1, ENSMUSG00000098024, Idh3b, Snrpb2, Kif3b, Tgm2, Mafb, Sys1, Gm14302, Gm20458, Zfp334, Pmepa1, Uckl1, Impa1, Snx16, Pld1, Pcdh18,
B3galnt1, Fhdc1, Mab21l2, Mov10, Npnt, Depdc1a, Fam110b, Gem, ENSMUSG00000046219, Gm11906, Reck, Clta, Mier1, Scp2, ENSMUSG00000094405, Zfp691, Ccdc30, Gjb4, Ptpru, Gm13061, Gm23303, Casz1, Dffa, Smim1, Wrap73,
Ube2j2, C1qtnf12, Gm29254, Kmt2c, Slc30a3, AI839979, Fgfr3, Nat8l, Trmt44, Sh3tc1, Tmem128, 5830416I19Rik, Klf3, Shisa3, ENSMUSG00000106947, Fryl, Thoc2l, Mtf2, ENSMUSG00000106191, Srrm4, Med13l, Cux1, Sap25, Medag, ENSMUSG00000106674,
C1galt1, A430035B10Rik, Arf5, Fam180a, Skap2, Gm44077, Hoxa9, ENSMUSG00000107440, Egr4, Kbtbd12, Rpusd3, Clec2d, ENSMUSG00000085658, Rasl2-9, Gm36371, Zfp78, Dmwd, Gipr, Klc3, Cadm4, Plekhg2, Gm44710, Ppp1r14a, Capns1, Lrrc28,
Fam174b, ENSMUSG00000091890, Abhd2, ENSMUSG00000108387, Gm44951, Iqgap1, Gm44507, Lrrc32, Fam168a, Btbd10, Sox6, Pik3c2a, ENSMUSG00000108461, Xylt1, Gm44652, Tnrc6a, Katnip, Gtf3c1, Pagr1b, Wdr11, Ascl2, Ccnd1, Timm44, Efnb2, ENSMUSG00000040467,
Col4a1, Col4a2, Sorbs2, Helt, Casp3, Primpol, E030037K01Rik, ENSMUSG00000100706, Cbr4, Zfp709, Tpm4, Smim7, Tmem184c, Usp38, Gm50464, Rtbdn, Get3, Nudt21, Ogfod1, Mmp15, Hsd11b2, Esrp2, 1810019D21Rik, Zfhx3, Rfwd3,
Cmc2, Cenpn, Cmip, Rhou, Slc36a4, Acad8, Thyn1, Pknox2, Siae, Spa17, 4930546K05Rik, Grik4, Zc3h12c, Scamp2, Gm5122, Mir3109, Myo1e, Slc17a5, Mei4, Tbc1d2b, Plod2, B430319G15Rik, Mrpl3, Rbm5, Camkv,
Gm37974, Qars1, Gm24259, Plxnb1, Ccrl2, Stac, 2010315B03Rik, Apln, Enox2, Fhl1, Mpp1, ENSMUSG00000082244, Klf8, Nhs, Vegfd, Rab9, Gm37329, Rb1cc1, ENSMUSG00000090031, ENSMUSG00000079671, Prex2, Gm28095, Stau2, Jph1, Il1rl1,
Gm29453, Nemp2, Gm37760, Gm29358, Cab39, Stk25, Gm28536, Gm26080, Slc60a1, Sox13, Gm1627, Tmem9, Gm26781, ENSMUSG00000097448, Gm5833, Gm9687, Edem3, Xpr1, Mrps14, Gm36975, Gm32391, Drc8, Aida, Brox, A730013G03Rik,
B230208H11Rik, Marcks, Tube1, Gm16364, Tbc1d32, Sh3rf3, Gm28447, Col6a1, Tektl1, C2cd4c, Cnn2, Cbarp, Slc39a3, Gm47708, Irak3, Tmbim4, Mir8104, Baz2a, Gm11992, Sun3, Fam161a, Papolg, ENSMUSG00000084769, ENSMUSG00000085167, ENSMUSG00000032985,
Gm12148, Sgcd, Ifi47, ENSMUSG00000082116, Slc22a4, 2810021J22Rik, Mprip, Txndc17, 4933427D14Rik, Gm57849, Blmh, Coro6, Sez6, Nek8, Lgals9, Mmp28, Mir5110, Ppm1e, Ube2z, Socs7, Gm22059, Atp6v0a1, Mpp3, Cyb561, Gm9910,
Axin2, Hid1, Armc7, Fn3krp, Mfsd2b, Hpcal1, Pxdn, Lamb1, Tspan13, Gm20403, Insm2, Dpf3, Zfyve1, Acot6, Ltbp2, Gm47116, H4c2, ENSMUSG00000075029, 4833439L19Rik, Gm48500, Gm49359, Zfp934, Slc35d2, Habp4, Tert,
Ahrr, Adgrv1, Gm15907, Tbca, Marveld2, Pik3r1, Gm8396, Pdhb, Gm37590, Arhgef3, 4933425B07Rik, Gm49319, Parp4, Trim13, Nuggc, Ccdc25, Fbxo4, Gm35019, 2310043O21Rik, Ext1, Dennd3, Gm37042, Rhpn1, Mroh6, Dnal4,
Sack1f, Cyb5r3, Gm49463, Adm2, Twf1, Pced1b, Hdac7, Rnd1, Zfp385a, Pdxdc1, Dvl3, Gm16618, Clcn2, Dtx3l, Iqcb1, Alcam, ENSMUSG00000097896, Ltn1, Hunk, ENSMUSG00000076038, Prr18, Zfp942, Zfp13, Traf7, Rab26os,
Npw, Gm49802, Tcp11, Gm50238, Gm50455, Col11a2, H2-M3, Tbcc, Akain1, ENSMUSG00000096988, Gm25406, Crim1, ENSMUSG00000117648, ENSMUSG00000117375, Map4k3, ENSMUSG00000054957, ENSMUSG00000117393, Mpp7, Cabyr, Sap130, Pfdn1, Ndufa2, Ik, Spry4, ENSMUSG00000118257,
Eif3j2, ENSMUSG00000093208, Elac1, 4930445N18Rik, 4930592I03Rik, Tcirg1, Rab1b, Cdc42ep2, Fads2, Syt7, Tmem138, Cyb561a3, Zfand5, Smc5, Plpp6, Spata6l, Cdc37l1, Gm50239, Ifit3b, A330032B11Rik, Loxl4, Gm26085, Gm50402, Optn, Camk1d,
Dhtkd1, 4921504E06Rik, Phyhd1, Ralgps1, Rc3h2, Gm14035, Wdsub1, Spc25, Med19, Tmx2, Gm28635, Psmc3, Ambra1, Creb3l1, 2810002D19Rik, Gm10800, Lmo2, Dnajc24, ENSMUSG00000074981, Aqr, Rtf1, Capn3, Ubr1, B2m, Trim69,
Ap4e1, Stk35, Flrt3, Kif16bos, Id1, Dynlrb1, Map1lc3a, Pkig, Ywhab, Arfgef2, Znfx1, Zfas1, ENSMUSG00000098430, Gm11476, Pmepa1os, Rab22a, Ppp4r1l-ps, Hrh3, Hltf, Mme, Etfdh, 4930579G24Rik, Sfrp2, Efna3, Slc27a3,
Gm42743, Gm20628, H2bc18, Sike1, Gm29560, Nfkb1, Dapp1, Bcl10, 2410004B18Rik, ENSMUSG00000105698, St6galnac3, Xpa, Alg2, Sec61b, Zfp462, Zfp37, Ptprd, Ror1, Ssbp3, Stil, Tal1, ENSMUSG00000070834, ENSMUSG00000096280, Ptprf, Oscp1,
Eva1b, Trim62, Zbtb8a, Bsdc1, Hdac1, ENSMUSG00000084869, Gm13074, Fbxo6, Disp3, Clstn1, Gatad1, Elapor2, Gm15734, Sema3a, Cacna2d1, Il6, Zfp512, ENSMUSG00000106950, Add1, Mir7036b, Rgs12, Ncapg, 1600023N17Rik, ENSMUSG00000097640, Galnt9,
Chek2, Hscb, Srrd, Hps4, Rnf10, Cox6a1, ENSMUSG00000107288, Hectd4, Rilpl2, Zfp11, ENSMUSG00000090873, ENSMUSG00000106127, Lmtk2, Rncr4, ENSMUSG00000087846, Wdr91, Tcaf1, Gadd45a, E230016M11Rik, ENSMUSG00000107926, ENSMUSG00000084157, Brk1, Ghrl, Gm44033, Rassf4,
Crebl2, Gm44238, Plekha5, Ergic2, 4732416N19Rik, Amn1, Sertad3, Zfp36, Kcnk6, Zfp940, Gm26554, Gm44573, AW146154, Gm20449, 1700008O03Rik, Nosip, Prrg2, Lin7b, Gm44946, Ttll13, Man2a2, ENSMUSG00000097016, Gab2, ENSMUSG00000097974, Xrra1,
Spcs2, ENSMUSG00000086414, Pde3b, 4933406I18Rik, ENSMUSG00000030664, Plekha7, Gprc5b, Uqcrc2, Aqp8, Osbpl5, Mrgpre, Plekha2, ENSMUSG00000110148, Fgfr1, Rbpms, Fat1, ENSMUSG00000110409, Sh3rf1, Babam1, Hmgxb4, Nr3c2, Rfx1, C330011M18Rik, Katnb1, 1700016A09Rik,
Gm45746, Gm10719, Zfp846, Dnm2, Kirrel3, Fez1, C1qtnf5, Sidt2, Ireb2, Insyn1, Celf6, C2cd4a, Myzap, Tbx18, Rasa2, Amotl2, Rab6b, Gm37714, ENSMUSG00000103785, Dync1li1, Gm16295, Plcd1, Shroom4, Atp6ap2, Il13ra1,
Lonrf3, Hs6st2, Gpc4, Tmem47, Efnb1, Eda, Nono, Gm14860, Tmem164, Pak3, Cdkl5, Mid1, ENSMUSG00000102706, Cox5b, Mgat4a, Slc67a2, Ankrd44, Mpp4, Nbeal1, Fzd5, Plekhm3, ENSMUSG00000094655, Rnf25, Stk36, Gm29519,
Klhdc8a, Gm37101, Kifap3, Uhmk1, 4930500M09Rik, Fcrlb, Adamts4, Ephx1, Srp9, Spata17, Armc2, 1700016J18Rik, Stox1, Ank3, Prmt2, Tpgs1, Atp8b3, Gng7, Tbxa2r, Gm16104, Ankrd24, Ndufa12, ENSMUSG00000117008, Gm15663, Grip1,
Grip1os3, Mon2, Thoc5, Aftph, Otx1, Pus10, Pex13, Cimip6, Slu7, Ebf1, Med7, Rack1, Gfpt2, 9530068E07Rik, Kif3a, A430108G06Rik, Srebf1, Llgl1, Trpv2, Hs3st3a1, Arhgap44, Usp43, Kdm6b, Chrnb1, Zzef1,
Cyb5d2, Mir132, Mir212, Ovca2, Mir22, Pipox, Sarm1, Atad5, Dlx4os, ENSMUSG00000085586, ENSMUSG00000093004, Cacnb1, Gm11629, Ikzf3, Rapgefl1, Krt16, Dnajc7, Nkiras2, Vps25, Rundc1, Gm27029, Ptges3l, Cdc27, Myl4, ENSMUSG00000087259,
Nptx1, ENSMUSG00000053613, Gm11774, Cybc1, Fn3k, 5033421B08Rik, Adam17, Gm49586, Rnf144a, Mir6538, Twist1, ENSMUSG00000064663, Eapp, Nfkbia, Ptpn21, ENSMUSG00000097847, Gm48405, Zbtb42, Actn2, Zscan26, H4c11, H4c6, H1f2, Carmil1, Sox4,
Cdkal1, ENSMUSG00000085620, A530084C06Rik, Dbn1, Pdlim7, Dapk1, Zfp459, Lrrc14b, Zfp825, Gm49763, Serinc5, F2rl1, Gcnt4, Erbin, Elovl7, Lrmda, Prxl2a, Gm18811, Rnase4, Ang, Mmp14, Tdh, Scara3, Lgi3, ENSMUSG00000114980,
Cmbl, Gm49097, Cthrc1, Samd12, Myc, ENSMUSG00000101132, Gm49540, Kcnj4, Gm24204, Serhl, Ttc38, Tmdd1, Map3k12, Copz1, Mrtfb, Fgd4, Map6d1, ENSMUSG00000116913, Gm15651, AU015336, Usf3, Dnajc28, Itsn1, Erg, Tiam2,
Smoc2, Prdm9, Zfp229, Ccnf, Gm16278, Axin1, Cbs, Msh5, 4833427F10Rik, Mrpl2, Klc4, Kat2b, Plin4, Kcng3, Gm30794, Gm20939, Cul2, Sft2d3, Ticam2, Tbc1d10c, ENSMUSG00000117966, Ltbp3, Rasgrp2, 9830166K06Rik, B3gat3,
Sdhaf2, Cpsf7, D930032P07Rik, A830019P07Rik, Gm47735, Rbp4, Cpn1, Elovl3, Habp2, Gm50270, Gm13415, Grin1, Bmyc, Egfl7, Gm20532, Col5a1, ENSMUSG00000085766, Barhl1, 1700001O22Rik, Angptl2, Pbx3, Zbtb26, Cacnb4, ENSMUSG00000097187, Depdc7,
Emc4, Gm13985, Knstrn, Lzts3, Rassf2, Ankef1, Zfp133-ps, Tmem74b, Angpt4, Snta1, Manbal, Elmo2, Kcnb1, ENSMUSG00000092849, Mims2, Zfp970, Gm14325, Ogfr, Cyp7b1, Wwtr1, Pear1, Rit1, Pip5k1a, Setdb1, Acp6,
ENSMUSG00000057359, Mir760, Elovl6, Rpl34, Gm42997, Bdh2, Dnajb14, Gm19708, ENSMUSG00000080663, Decr1, Ube2j1, 4933421O10Rik, Enho, Gm12406, Unc13b, Tln1, Creb3, Zkscan16, Atp6v1g1, Tnc, Klhl9, Gm26566, Gm49891, Dnajc6, Dnai4,
Zswim5, Rimkla, Frg2f1, Scmh1, Macf1, Tmem35b, Nhsl3, ENSMUSG00000087575, Adgrb2, Snrnp40, Tent5b, Crybg2, Sh3bgrl3, Tmem50a, Nipal3, Ephb2, Epha8, Kif17, Capzb, Zfp984, Eno1, Fzd1, Abcb4, Slc4a2, Gm19088,
Hadha, Hadhb, Gm43791, Gm43279, Rassf6, Btc, Pkd2, Lrrc8c, Cabp1, Suds3, ENSMUSG00000086047, Slc8b1, Vps37d, Ift22, Zfp68, Gm42815, 6330403L08Rik, N4bp2l1, Ppp1r9a, Dlx6, Samtor, Gpr85, Tes, Gm15473, Tbxas1
